Axenfeld-Rieger syndrome
Homo sapiens, Enrichr library Rare Diseases GeneRIF Gene Lists

Set type: genes associated with a disease
Resource: https://www.ncbi.nlm.nih.gov/gene/about-generif

Genes (18):
- CYP1B1 (cytochrome P450 family 1 subfamily B member 1)
- DLX2 (distal-less homeobox 2)
- ENPEP (glutamyl aminopeptidase)
- FOXC1 (forkhead box C1)
- GJA1 (gap junction protein alpha 1)
- ITGB1 (integrin subunit beta 1)
- MEF2A (myocyte enhancer factor 2A)
- MEIS2 (Meis homeobox 2)
- MIR204 (microRNA 204)
- MYOC (myocilin)
- PAWR (pro-apoptotic WT1 regulator)
- PIK3R1 (phosphoinositide-3-kinase regulatory subunit 1)
- PITX2 (paired like homeodomain 2)
- PRDM5 (PR/SET domain 5)
- RAB3GAP1 (RAB3 GTPase activating protein catalytic subunit 1)
- RAB3GAP2 (RAB3 GTPase activating non-catalytic protein subunit 2)
- SLC13A3 (solute carrier family 13 member 3)
- SNAP25 (synaptosome associated protein 25)
